Organism: Homo sapiens
Source: Harmonizome dataset GO Molecular Function Annotations 2023
Set type: molecular function
Association: gene-molecular function associations from curated gene annotations
Measurement: association by literature curation

Genes (9):
AKR1C1, AKR1C3, NAPEPLD, NR1H4, PLA2G1B, CYP27B1, PYGL, AKR1C2, AKR1C4

Gene set: bile acid binding
Interacting selectively and non-covalently with bile acids, any of a group of steroid carboxylic acids occurring in bile. (Gene Ontology, GO_0032052)
Link: http://amigo.geneontology.org/amigo/term/GO:0032052
